Phenotype: Exercise-induced myalgia
Species: Homo sapiens
Database: Human Phenotype Ontology gene annotations
Description: The occurrence of an unusually high amount of muscle pain following exercise.
Identifier: HP:0003738
Synonyms: Exercise-induced muscle pain; Muscle pain on exercise; Muscle pain with exercise; Muscle pain, exercise-induced
Parent terms: is a Myalgia

Genes with this phenotype in their diseases (39):
- ACADM (acyl-CoA dehydrogenase medium chain): Medium chain acyl-CoA dehydrogenase deficiency (ORPHA:42, frequent)
- ACADVL (acyl-CoA dehydrogenase very long chain): very long chain acyl-CoA dehydrogenase deficiency (OMIM:201475)
- AMPD1 (adenosine monophosphate deaminase 1): Adenosine monophosphate deaminase deficiency (ORPHA:45, very frequent); myopathy due to myoadenylate deaminase deficiency (OMIM:615511, 8/10)
- AMPD3 (adenosine monophosphate deaminase 3): Adenosine monophosphate deaminase deficiency (ORPHA:45, very frequent)
- ANO5 (anoctamin 5): Anoctamin-5-related limb-girdle muscular dystrophy R12 (ORPHA:206549, frequent)
- BIN1 (bridging integrator 1): Autosomal dominant centronuclear myopathy (ORPHA:169189, occasional)
- CAV3 (caveolin 3): rippling muscle disease 2 (OMIM:606072)
- CPT2 (carnitine palmitoyltransferase 2): Carnitine palmitoyl transferase II deficiency, myopathic form (ORPHA:228302, very frequent); Carnitine palmitoyl transferase II deficiency, severe infantile form (ORPHA:228305, frequent)
- DNM2 (dynamin 2): Autosomal dominant centronuclear myopathy (ORPHA:169189, occasional)
- DYSF (dysferlin): Distal myopathy with anterior tibial onset (ORPHA:178400, frequent); Miyoshi myopathy (ORPHA:45448, frequent)
- FILIP1 (filamin A interacting protein 1): neuromuscular disorder, congenital, with dysmorphic facies (OMIM:620775, 1/1)
- FLNC (filamin C): FLNC-related handgrip and calf weakness-distal myopathy (ORPHA:63273, very frequent)
- GYS1 (glycogen synthase 1): glycogen storage disease due to muscle and heart glycogen synthase deficiency (OMIM:611556, 1/1)
- HMGCR (3-hydroxy-3-methylglutaryl-CoA reductase): muscular dystrophy, limb-girdle, autosomal recessive 28 (OMIM:620375, 6/6)
- HNRNPA1 (heterogeneous nuclear ribonucleoprotein A1): inclusion body myopathy with early-onset Paget disease with or without frontotemporal dementia 3 (OMIM:615424, 2/5)
- LDHA (lactate dehydrogenase A): Glycogen storage disease due to lactate dehydrogenase M-subunit deficiency (ORPHA:284426, frequent)
- LMNA (lamin A/C): familial partial lipodystrophy, Dunnigan type (OMIM:151660, 3/3); Atypical Werner syndrome (ORPHA:79474, occasional)
- LPIN1 (lipin 1): Genetic recurrent myoglobinuria (ORPHA:99845, frequent)
- MATR3 (matrin 3): Vocal cord and pharyngeal distal myopathy (ORPHA:600, frequent)
- MLIP (muscular LMNA interacting protein): myopathy with myalgia, increased serum creatine kinase, and with or without episodic rhabdomyolysis 1 (OMIM:620138, 6/8)
- MT-CO1 (mitochondrially encoded cytochrome c oxidase I): Genetic recurrent myoglobinuria (ORPHA:99845, frequent)
- MT-CO3 (mitochondrially encoded cytochrome c oxidase III): Genetic recurrent myoglobinuria (ORPHA:99845, frequent)
- MTMR14 (myotubularin related protein 14): Autosomal dominant centronuclear myopathy (ORPHA:169189, occasional)
- MYF6 (myogenic factor 6): Autosomal dominant centronuclear myopathy (ORPHA:169189, occasional)
- OBSCN (obscurin, cytoskeletal calmodulin and titin-interacting RhoGEF): Genetic recurrent myoglobinuria (ORPHA:99845, frequent)
- PFKM (phosphofructokinase, muscle): glycogen storage disease VII (OMIM:232800, 1/3)
- PGAM2 (phosphoglycerate mutase 2): glycogen storage disease due to phosphoglycerate mutase deficiency (OMIM:261670)
- PGK1 (phosphoglycerate kinase 1): Glycogen storage disease due to phosphoglycerate kinase 1 deficiency (ORPHA:713, frequent)
- PHKA1 (phosphorylase kinase regulatory subunit alpha 1): glycogen storage disease IXd (OMIM:300559)
- PMP22 (peripheral myelin protein 22): Hereditary neuropathy with liability to pressure palsies (ORPHA:640, occasional)
- PYGM (glycogen phosphorylase, muscle associated): glycogen storage disease V (OMIM:232600); Glycogen storage disease due to muscle glycogen phosphorylase deficiency (ORPHA:368, occasional)
- RNASEH1 (ribonuclease H1): Adult-onset chronic progressive external ophthalmoplegia with mitochondrial myopathy (ORPHA:329336, frequent)
- RRM2B (ribonucleotide reductase regulatory TP53 inducible subunit M2B): Adult-onset chronic progressive external ophthalmoplegia with mitochondrial myopathy (ORPHA:329336, frequent)
- RYR1 (ryanodine receptor 1): congenital multicore myopathy with external ophthalmoplegia (OMIM:255320); Autosomal dominant centronuclear myopathy (ORPHA:169189, occasional); King Denborough syndrome (OMIM:619542, 1/4)
- SLC25A42 (solute carrier family 25 member 42): metabolic crises, recurrent, with variable encephalomyopathic features and neurologic regression (OMIM:618416, 1/1)
- STIM1 (stromal interaction molecule 1): myopathy, tubular aggregate, 1 (OMIM:160565)
- TMEM126B (transmembrane protein 126B): mitochondrial complex I deficiency, nuclear type 29 (OMIM:618250, 3/3)
- TPM2 (tropomyosin 2): congenital myopathy 23 (OMIM:609285, 2/8)
- TRIM32 (tripartite motif containing 32): autosomal recessive limb-girdle muscular dystrophy type 2H (OMIM:254110)
